# Hematopoietic CCRF-CEM BTO:0000736 CCRFCEM NCI60

Organism: Homo sapiens
Source: Enrichr library ProteomicsDB 2020
Set type: proteins with high abundance in a cell line or tissue by mass spectrometry
Resource: https://www.proteomicsdb.org/

Genes (240):
AASDHPPT, ABRACL, ADA, ADAT1, AEBP2, AHDC1, ANP32E, AP4S1, ARHGAP39, ARHGDIB, ARL6IP4, AS3MT, ASF1A, ASF1B, ATAD2, ATXN7L3B, BARD1, BCOR, BOLA2B, BRMS1, C12orf57, CARHSP1, CASP2, CASZ1, CBFA2T2,
CBX1, CBX3, CCND3, CD99, CDAN1, CDK6, CENPU, CHRAC1, CHTF8, CHURC1, CIRBP, CLEC11A, CLK2, CLSPN, CRKL, CSPP1, CUEDC2, DCK, DCP1A, DCP1B, DCTPP1, DDX39A, DDX39B, DHFR, DNAJA2,
DSCC1, DUT, DYNC2I2, E2F3, EAPP, EEF2, EIF4EBP2, ELF2, EPC1, ERH, ESD, ETS1, EVI5, EVL, FAAP100, FBXL12, FBXO11, FBXO30, FCER1G, FKBP1A, FKBPL, FRA10AC1, FUS, GCHFR, GLCCI1,
GMNN, GPX7, GSE1, GTF2B, GTF2IRD1, GTSF1, HCFC2, HDAC2, HDAC4, HDAC8, HINT1, HMBOX1, HNRNPA2B1, HNRNPA3, HNRNPC, HNRNPH3, HNRNPK, HNRNPL, HNRNPLL, IFT46, ITGB8, ITPA, KANSL2, KDM1A, KDM6A,
LARP6, LATS1, LEF1, LIN54, LMNB1, LMTK2, LUC7L2, LYST, MANSC1, MAPRE1, MAPRE2, MATR3, MAX, MBD3, MCM4, MED21, MED28, MED9, MIF, MLLT6, MPLKIP, MYL6B, MZT1, NACA, NANP,
NCAPD2, NDEL1, NDRG3, NFATC3, NONO, NUP43, NUTF2, NXT1, OSTF1, PAPSS1, PCBP2, PCNA, PEBP1, PGAM1, PHF12, PHF21A, PJA2, PLXNA2, POLI, POLR2I, PPA1, PPIA, PPP1R11, PPP3R1, PRPF38A,
PSMC3IP, PSMC5, PSME1, PTAR1, PTBP1, PTMA, PTPRCAP, RAD51, RAD51AP1, RAD51C, RANGRF, RAP1GDS1, RBBP4, RBM3, RCOR1, REST, RFX7, RGL2, RING1, RNASEH2A, RNASEH2C, RPL32, RPS27A, RUFY3, RUNX1,
SASH3, SASS6, SATB1, SCP2, SENP6, SET, SF3A3, SF3B5, SH2D1A, SIK2, SKP2, SMAD1, SMAD5, SMARCC1, SNRNP27, SNRPA, SNRPD1, SNRPD2, SNRPD3, SNRPF, SNX14, SPC24, SPTBN1, SREBF2, SRSF1,
SRSF2, SSU72, STARD13, STAT5B, STMN1, STMN2, TAF15, TAF4, TAF9, TBP, TBX3, TCF12, TCF3, TMSB4X, TNRC18, TNRC6C, TPCN1, TRERF1, TRMT61A, TSEN54, TTC21B, UBE2L3, UBE2N, UBE2T, UHRF1,
USP40, WAC, YAF2, YBX1, YPEL5, YWHAB, YWHAE, YWHAQ, ZBTB2, ZBTB35, ZEB1, ZHX3, ZNF24, ZNF280C, ZNF428
